Abnormal Placement Of Pupils (MP:0006241)
Mus musculus, Enrichr library KOMP2 Mouse Phenotypes 2022

Set type: genes associated with a phenotype
Resource: https://www.mousephenotype.org/

Genes (14):
Cyb561 Sema3e Fgf7 Col18a1 Plekha5 Snip1 U2af1 Ppat Adamtsl4 R3hcc1l Diaph3 Trpm7 Ppp2r5c Fbn2
